microRNA set: Slc30a7
Species: Mus musculus
Database: miEAA, NPInter mature

microRNAs (3):
mmu-miR-23a-3p mmu-miR-23b-3p mmu-miR-6240
